Organism: Danio rerio
Source: Alliance of Genome Resources disease annotations
Evidence codes: IEA electronic annotation

Associated genes (1):
- fig4a (FIG4 phosphoinositide 5-phosphatase a): implicated via orthology, IEA based on FIG4 (Dme), FIG4 (Hsa), FIG4 (Sce)

Disease: amyotrophic lateral sclerosis type 11
An amyotrophic lateral sclerosis that has material basis in mutation in the FIG4 gene on chromosome 6.
Identifier: DOID:0060202
Synonyms: ALS11; amyotrophic lateral sclerosis 11
Parent terms: is a amyotrophic lateral sclerosis
